combined T cell and B cell immunodeficiency
Homo sapiens, Alliance of Genome Resources disease annotations

A primary immunodeficiency disease characterized by impaired T cell-mediated immunity and impaired B cell mediated humoral immunity.

Identifier: DOID:628
Synonyms: CIDX; combined T and B cell immunodeficiency; congenital combined immunodeficiency; IMD6; immunodeficiency 6; XCID
Parent terms: is a X-linked monogenic disease; is a combined immunodeficiency
Child terms with annotated genes: DNA ligase IV deficiency (1); CD40 ligand deficiency (2); immunodeficiency with hyper IgM type 3 (1); immunodeficiency 98 (1); immunodeficiency 99 (1); immunodeficiency 120 (1); X-linked immunodeficiency with magnesium defect, Epstein-Barr virus infection, and neoplasia (1); immunodeficiency 16 (1); immunodeficiency 14 (1); immunodeficiency 37 (1); immunodeficiency 46 (1); immunodeficiency 36 (1); immunodeficiency 40 (1); immunodeficiency 23 (1); immunodeficiency 60 (1); immunodeficiency 15A (1); immunodeficiency 56 (1); immunodeficiency 58 (1); immunodeficiency 53 (1); immunodeficiency 70 (1); purine nucleoside phosphorylase deficiency (1); leukocyte adhesion deficiency (3)
Evidence codes: IAGP association of genotype and phenotype; IEA electronic annotation

Associated genes (2):
- IL2RG (interleukin 2 receptor subunit gamma): implicated, IAGP | implicated via orthology, IEA based on Il2rg (Mmu), Il2rg (Rno)
- CD40LG (CD40 ligand): implicated, IAGP PMID:21543760

Further genes annotated to more specific terms (24):
- BACH2 (BACH transcriptional regulator 2)
- BCL10 (BCL10 immune signaling adaptor)
- CARMIL2 (capping protein regulator and myosin 1 linker 2)
- CD40 (CD40 molecule)
- CTNNBL1 (catenin beta like 1)
- DOCK2 (dedicator of cytokinesis 2)
- FERMT3 (FERM domain containing kindlin 3)
- IKBKB (inhibitor of nuclear factor kappa B kinase subunit beta)
- IKBKG (inhibitor of nuclear factor kappa B kinase regulatory subunit gamma)
- IL21R (interleukin 21 receptor)
- ITGB2 (integrin subunit beta 2)
- IVNS1ABP (influenza virus NS1A binding protein)
- LIG4 (DNA ligase 4)
- MAGT1 (magnesium transporter 1)
- PGM3 (phosphoglucomutase 3)
- PIK3CD (phosphatidylinositol-4,5-bisphosphate 3-kinase catalytic subunit delta)
- PIK3R1 (phosphoinositide-3-kinase regulatory subunit 1)
- PNP (purine nucleoside phosphorylase)
- POLD1 (DNA polymerase delta 1, catalytic subunit)
- RASGRP2 (RAS guanyl releasing protein 2)
- RELB (RELB proto-oncogene, NF-kB subunit)
- TFRC (transferrin receptor)
- TLR8 (toll like receptor 8)
- TNFRSF4 (TNF receptor superfamily member 4)
